Gene set: TORSEMIDE
Species: Homo sapiens
Database: Harmonizome dataset DGIdb Drug Targets 2026
Link: https://dgidb.org/results?searchType=drug&searchTerms=TORSEMIDE
Set type: drug
Association: protein-drug associations by data aggregation and curation
Measurement: association by data aggregation

Genes (11):
- ADD1 (adducin 1)
- SLC12A1 (solute carrier family 12 member 1)
- SCNN1G (sodium channel epithelial 1 subunit gamma)
- GNB3 (G protein subunit beta 3)
- SLC12A3 (solute carrier family 12 member 3)
- ACE (angiotensin I converting enzyme)
- CYP2C9 (cytochrome P450 family 2 subfamily C member 9)
- CYP2C19 (cytochrome P450 family 2 subfamily C member 19)
- CYP1A2 (cytochrome P450 family 1 subfamily A member 2)
- CYP2D6 (cytochrome P450 family 2 subfamily D member 6 (gene/pseudogene))
- CYP3A4 (cytochrome P450 family 3 subfamily A member 4)
